Gene list: scnn1a
Organism: Homo sapiens
Source: Harmonizome dataset GeneRIF Biological Term Annotations
Set type: biological term
Association: gene-biological term associations from literature-supported statements describing functions of genes
Measurement: association by literature curation
sodium channel, non voltage gated 1 alpha subunit. Nonvoltage-gated, amiloride-sensitive, sodium channels control fluid and electrolyte transport across epithelia in many organs. These channels are heteromeric complexes consisting of 3 subunits: alpha, beta, and gamma. This gene encodes the alpha subunit, and mutations in this gene have been associated with pseudohypoaldosteronism type 1 (PHA1), a rare salt wasting disease resulting from target organ unresponsiveness to mineralocorticoids. Alternatively spliced transcript variants encoding different isoforms have been described for this gene. [provided by RefSeq, Apr 2009] (NCBI Entrez Gene Database, 6337)

Genes (5):
- ATP1A1 (ATPase Na+/K+ transporting subunit alpha 1)
- SCNN1A (sodium channel epithelial 1 subunit alpha)
- NR3C1 (nuclear receptor subfamily 3 group C member 1)
- MIR125B1 (microRNA 125b-1)
- HEXIM1 (HEXIM P-TEFb complex subunit 1)
